Gene set: TG(16:0/16:1(9Z)/18:3(9Z,12Z,15Z))
Species: Homo sapiens
Database: Harmonizome dataset HMDB Metabolites of Enzymes
Link: http://www.hmdb.ca/metabolites/HMDB44074
Set type: metabolite
Association: protein-metabolite associations by manual literature curation
Measurement: association by literature curation

Genes (34):
APOA1 APOA4 APOA5 APOB APOC3 APOE CD36 CEL CES1 CETP CPT1A CPT1B CPT2 DGAT1 DGAT2 LIPA LIPC LIPE LIPF LIPG LPL MGLL MOGAT1 MOGAT2 MOGAT3
MTTP P4HB PLB1 PNLIP PNLIPRP1 PNLIPRP2 PNPLA3 PNPLA4 SLC27A1
